Brain Ischemia
Homo sapiens, Comparative Toxicogenomics Database

Identifier: MESH:D002545

Marker or mechanism genes (54):
- ACE (angiotensin I converting enzyme): PMID 15534175
- ADD3 (adducin 3): PMID 17901229
- ASIC1 (acid sensing ion channel subunit 1): PMID 21307247
- BBC3 (BCL2 binding component 3): PMID 19095966
- BDNF (brain derived neurotrophic factor): PMID 19922383
- CASP3 (caspase 3): PMID 11756504, 17901229
- CASP9 (caspase 9): PMID 11756504
- CAT (catalase): PMID 17564305
- CCL11 (C-C motif chemokine ligand 11): PMID 15829914
- CCL12: PMID 15829914
- CCL2 (C-C motif chemokine ligand 2): PMID 15829914, 17394460
- CCL3 (C-C motif chemokine ligand 3): PMID 15829914, 17394460
- CCL4 (C-C motif chemokine ligand 4): PMID 15829914
- CCL9: PMID 15829914
- CCR4 (C-C motif chemokine receptor 4): PMID 15829914
- CEBPB (CCAAT enhancer binding protein beta): PMID 17394460
- CHRM1 (cholinergic receptor muscarinic 1): PMID 18501976
- CXCL10 (C-X-C motif chemokine ligand 10): PMID 15829914
- CYCS (cytochrome c, somatic): PMID 11756504
- DIABLO (diablo IAP-binding mitochondrial protein): PMID 11756504
- DYNLL1 (dynein light chain LC8-type 1): PMID 9522364
- EGR1 (early growth response 1): PMID 17394460
- F2 (coagulation factor II, thrombin): PMID 14753426, 15534175
- F5 (coagulation factor V): PMID 15534175
- HIF1A (hypoxia inducible factor 1 subunit alpha): PMID 19429140
- ICAM1 (intercellular adhesion molecule 1): PMID 17394460, 19417757
- IL10RB (interleukin 10 receptor subunit beta): PMID 15829914
- IL12RB1 (interleukin 12 receptor subunit beta 1): PMID 15829914
- IL17A (interleukin 17A): PMID 15829914
- IL17RA (interleukin 17 receptor A): PMID 15829914
- IL18 (interleukin 18): PMID 15829914
- IL1A (interleukin 1 alpha): PMID 15829914
- IL1B (interleukin 1 beta): PMID 15737438, 15756928, 17394460, 9236716
- IL6 (interleukin 6): PMID 15829914, 17394460
- JUN (Jun proto-oncogene, AP-1 transcription factor subunit): PMID 17901229
- MAP2K1 (mitogen-activated protein kinase kinase 1): PMID 17901229
- MAPK1 (mitogen-activated protein kinase 1): PMID 17901229
- MAPK3 (mitogen-activated protein kinase 3): PMID 17901229
- MMP9 (matrix metallopeptidase 9): PMID 15060315
- MPO (myeloperoxidase): PMID 19417757
- MTHFR (methylenetetrahydrofolate reductase): PMID 15534175
- NFKBIA (NFKB inhibitor alpha): PMID 18628779
- NOS2 (nitric oxide synthase 2): PMID 17394460, 9778187
- PARP1 (poly(ADP-ribose) polymerase 1): PMID 17640816
- PTGS2 (prostaglandin-endoperoxide synthase 2): PMID 15737438, 17394460, 17564305, 19417757
- RB1 (RB transcriptional corepressor 1): PMID 17901229
- SELE (selectin E): PMID 17394460
- SOD2 (superoxide dismutase 2): PMID 15060315, 17901229, 19429140
- STAT3 (signal transducer and activator of transcription 3): PMID 17901229
- TNF (tumor necrosis factor): PMID 15756928
- TNFRSF1A (TNF receptor superfamily member 1A): PMID 15829914
- TNFRSF1B (TNF receptor superfamily member 1B): PMID 15829914
- TP53 (tumor protein p53): PMID 19095966
- UCP2 (uncoupling protein 2): PMID 17052689

Therapeutic target genes (8):
- ALB (albumin): PMID 16809570
- GPX1 (glutathione peroxidase 1): PMID 12531513
- IL1RN (interleukin 1 receptor antagonist): PMID 9236716
- NFKB1 (nuclear factor kappa B subunit 1): PMID 18628779
- PLAT (plasminogen activator, tissue type): PMID 10572812, 11108748, 11940547, 12221155, 12511774
- PLAU (plasminogen activator, urokinase): PMID 10472989, 10512912, 17927297, 9731615
- RELA (RELA proto-oncogene, NF-kB subunit): PMID 18628779
- SOD1 (superoxide dismutase 1): PMID 11756504
